nucleobase-containing small molecule metabolic process
Mus musculus, Gene Ontology annotations

The cellular chemical reactions and pathways involving a nucleobase-containing small molecule: a nucleobase, a nucleoside, or a nucleotide.

Identifier: GO:0055086
Synonyms: nucleobase, nucleoside and nucleotide metabolism
Parent terms: is a nucleobase-containing compound metabolic process; is a small molecule metabolic process
Child terms with annotated genes: nucleoside phosphate metabolic process (590); nucleobase metabolic process (33); nucleoside metabolic process (57); nucleobase-containing small molecule biosynthetic process (18); nucleobase-containing small molecule catabolic process (19)
Aspect: biological process
Further genes annotated only to more specific terms: 617
Evidence codes: IEA electronic annotation

Genes annotated directly (2):
- Tymp (thymidine phosphorylase): involved in, IEA
- Cad (carbamoyl-phosphate synthetase 2, aspartate transcarbamylase, and dihydroorotase): involved in, IEA
